monocyte
Homo sapiens, TISSUES (Jensen lab), knowledge channel; confidence from 1 to 5

A mononuclear phagocytic leukocyte, 13 to 25 mm in diameter, with an ovoid or kidney-shaped nucleus, containing lacy, linear chromatin and abundant gray-blue cytoplasm filled with fine reddish and azurophilic granules. Formed in the bone marrow from promonocytes, monocytes are transported to tissues such as the lung and liver, where they develop into macrophages.

Identifier: BTO:0000876
Parent terms: is a leukocyte; is a mononuclear phagocyte
Aspect: BrendaTissueOBO

Genes annotated directly: confidence 4, UniProtKB-RC (72):
ADAM17, ARIH1, ATP10D, BANP, C1QA, C1QC, CCL17, CCL23, CCR1, CCR3, CCRL2, CD27, CD300E, CD300LD, CEACAM1, CLEC10A, CLEC17A, CLIP1, CTSG, CXCL1, CXCL11, CXCL3, CXCL5, CXCL9, CXCR4,
CYSLTR1, DCSTAMP, DUSP7, FBP1, FPR2, GPR171, HCAR3, HHEX, IFNAR2, IL1B, IRF8, LILRB2, LILRB3, LILRB4, LITAF, LTC4S, LY6E, LY86, MARK3, MECOM, MT1H, NFKBIA, NFKBIZ, OAS3, OASL,
PARG, PDE4A, PIK3C2B, PPBP, PRCC, PTK2B, RC3H2, RUNX1, RUNX1T1, RUVBL1, SCO2, SERPINB2, SIGLEC1, SIRPA, TFE3, TNFSF13B, TNIP3, TOR2A, TREM1, TXN, ZNF688, ZNF785
